Organism: Homo sapiens
Source: Harmonizome dataset DGIdb Drug Targets 2026
Set type: drug
Association: protein-drug associations by data aggregation and curation
Measurement: association by data aggregation

Genes (19):
TPH2, ABCC3, HNF4A, ABCC2, HLA-C, IL10, CYP2B6, ABCC4, ABCG2, ABCC1, HLA-DRB1, UGT1A1, NPSR1, ABCB1, HTR2A, CYP2C19, CYP3A4, NFE2L2, AR

Gene list: EFAVIRENZ
Link: https://dgidb.org/results?searchType=drug&searchTerms=EFAVIRENZ
